# Dwarfism

Organism: Mus musculus
Source: miEAA, miRWalk Diseases mature

microRNAs (1):
mmu-miR-140-5p
